# apoptotic cell clearance

Organism: Mus musculus
Source: Gene Ontology annotations
Aspect: biological process
Evidence codes: IBA biological aspect of ancestor; IC inferred by curator; IDA direct assay; IEA electronic annotation; IGI genetic interaction; IMP mutant phenotype; ISO sequence orthology; ISS sequence or structural similarity

The recognition and removal of an apoptotic cell by a neighboring cell or by a phagocyte.

Genes annotated directly (19):
- Trem2 (triggering receptor expressed on myeloid cells 2): involved in, IMP PMID:15728241
- Mfge8 (milk fat globule EGF and factor V/VIII domain containing): involved in, IDA PMID:20826760
- Itgb3 (integrin beta 3): involved in, IGI with UniProtKB:P05106 PMID:20826760; IEA; ISO
- Ccr2 (C-C motif chemokine receptor 2): involved in, IC PMID:8662823
- Marco (macrophage receptor with collagenous structure): acts upstream of or within, IMP PMID:19201851
- Mertk (MER proto-oncogene tyrosine kinase): acts upstream of or within, IMP (occurs in pigmented retinal epithelium) PMID:17442946; IGI with Tyro3 PMID:18159085; IGI with Axl PMID:18159085; IGI with Axl PMID:23878224; 1 more | involved in, IMP PMID:18159085; IEA
- Cd36 (CD36 molecule): acts upstream of or within, IMP (occurs in mammary gland epithelium) PMID:15647754
- Tyro3 (TYRO3 protein tyrosine kinase 3): acts upstream of or within, IGI with Axl (occurs in bone marrow) PMID:17442946; IGI with Axl PMID:18159085; IGI with Mertk PMID:18159085 | involved in, IGI with Mertk PMID:18159085; IEA
- Itgav (integrin alpha V): acts upstream of or within, IMP (occurs in mammary gland epithelium) PMID:15647754 | involved in, IDA PMID:20826760; IGI with UniProtKB:P06756 PMID:20826760; IEA; ISO
- Tyrobp (TYRO protein tyrosine kinase binding protein): involved in, IMP PMID:15728241
- Hmgb1 (high mobility group box 1): involved in, ISS; IEA; ISO
- Trex1 (three prime repair exonuclease 1): acts upstream of or within, IMP PMID:24218451
- Dnase2a (deoxyribonuclease II alpha): involved in, ISS; IEA; ISO
- Timd4 (T cell immunoglobulin and mucin domain containing 4): acts upstream of or within, IDA PMID:29440417 | involved in, IDA PMID:17960135; IMP PMID:20368430; IBA; ISO
- Alox15 (arachidonate 15-lipoxygenase): involved in, IMP PMID:22503541
- Gas6 (growth arrest specific 6): acts upstream of or within, IDA PMID:18159085 | involved in, IEA; ISO
- Jmjd6 (jumonji domain containing 6): acts upstream of or within, IMP (occurs in liver) PMID:14715629; IMP (occurs in thymus) PMID:14715629; IMP (occurs in mammary gland epithelium) PMID:15647754
- Axl (AXL receptor tyrosine kinase): acts upstream of or within, IGI with Tyro3 (occurs in bone marrow) PMID:17442946; IGI with Tyro3 PMID:18159085; IGI with Mertk PMID:18159085; IMP PMID:18804096; 1 more | involved in, IGI with Mertk PMID:18159085; IEA
- Lrp1 (low density lipoprotein receptor-related protein 1): acts upstream of or within, IMP (occurs in mammary gland epithelium) PMID:15647754

Genes annotated directly: involved in, IEA; ISO (4):
Rara Tgm2 Nr1h3 Adgrb1

Genes annotated directly: involved in, ISO (4):
- Timd6 (T cell immunoglobulin and mucin domain containing 6)
- Timd2 (T cell immunoglobulin and mucin domain containing 2)
- Havcr1 (hepatitis A virus cellular receptor 1)
- Timd5 (T cell immunoglobulin and mucin domain containing 5)

Further genes annotated to more specific terms (13):
Anxa1, Becn1, Fcnb, Megf10, Pear1, Rac1, Scarb1, Spg11, Thbs1, Xkr4, Xkr6, Xkr7, Xkr8

Identifier: GO:0043277
Synonyms: apoptotic cell removal; efferocytosis; programmed cell clearance
Parent terms: is a phagocytosis
Child terms with annotated genes: engulfment of apoptotic cell (9); recognition of apoptotic cell (5); phagosome maturation involved in apoptotic cell clearance (1); neutrophil clearance (6)
